# Mesenchymal stem cell, Umbilical cord blood

Organism: Homo sapiens
Source: CellMarker 2.0
Tissue: Umbilical cord blood
Condition: normal

Marker genes (2):
- CMAHP (cytidine monophospho-N-acetylneuraminic acid hydroxylase, pseudogene): reported as CMAH; experiment (PMID 19890979)
- ENG (endoglin): review (PMID 27141940)

Cell Ontology: CL:0000134
Papers: Human CMP-N-acetylneuraminic acid hydroxylase is a novel stem cell marker linked to stem cell-specific mechanisms. Stem cells (Dayton, Ohio) 2009 (PMID 19890979) | Mesenchymal stem cell subpopulations: phenotype, property and therapeutic potential. Cellular and molecular life sciences : CMLS 2016 (PMID 27141940)
